Set: PMC6918595-12864 2019 6353 MOESM4 ESM.xlsx-DEPs down-Gene
Species: Homo sapiens
Database: Enrichr library Rummagene signatures
Study: PMC6918595
Set type: gene sets mined from supplementary tables of open-access papers
Resource: https://rummagene.com/

Labelled down (41):
- FABP5 (fatty acid binding protein 5)
- H1-3 (H1.3 linker histone, cluster member)
- GMPR2 (guanosine monophosphate reductase 2)
- SLPI (secretory leukocyte peptidase inhibitor)
- ST13P4 (ST13, Hsp70 interacting protein pseudogene 4)
- AKR1C1 (aldo-keto reductase family 1 member C1)
- SQOR (sulfide quinone oxidoreductase)
- SELENBP1 (selenium binding protein 1)
- ITIH2 (inter-alpha-trypsin inhibitor heavy chain 2)
- H2AC8 (H2A clustered histone 8)
- H2AC4 (H2A clustered histone 4)
- AKR1C3 (aldo-keto reductase family 1 member C3)
- MEP1B (meprin A subunit beta)
- ANKFY1 (ankyrin repeat and FYVE domain containing 1)
- MARCKS (myristoylated alanine rich protein kinase C substrate)
- PTK7 (protein tyrosine kinase 7 (inactive))
- ALDH1A1 (aldehyde dehydrogenase 1 family member A1)
- HAPLN1 (hyaluronan and proteoglycan link protein 1)
- GSN (gelsolin)
- AKR1C2 (aldo-keto reductase family 1 member C2)
- RAB3B (RAB3B, member RAS oncogene family)
- LTA4H (leukotriene A4 hydrolase)
- UGP2 (UDP-glucose pyrophosphorylase 2)
- AKR1C4 (aldo-keto reductase family 1 member C4)
- EIF3J (eukaryotic translation initiation factor 3 subunit J)
- C7 (complement C7)
- ITIH1 (inter-alpha-trypsin inhibitor heavy chain 1)
- CPS1 (carbamoyl-phosphate synthase 1)
- FMO1 (flavin containing dimethylaniline monoxygenase 1)
- SERPING1 (serpin family G member 1)
- ECHS1 (enoyl-CoA hydratase, short chain 1)
- STOM (stomatin)
- NHLRC2 (NHL repeat containing 2)
- FABP5P3 (fatty acid binding protein 5 pseudogene 3)
- CNDP1 (carnosine dipeptidase 1)
- BASP1 (brain abundant membrane attached signal protein 1)
- GPI (glucose-6-phosphate isomerase)
- ST13 (ST13 Hsp70 interacting protein)
- H1-5 (H1.5 linker histone, cluster member)
- ST13P5 (ST13, Hsp70 interacting protein pseudogene 5)
- LMNB2 (lamin B2)
